Cell type: Gonadotropes, Pituitary glands
Species: Mus musculus
Database: singleCellBase
Papers: Single-Cell RNA Sequencing Reveals Novel Markers of Male Pituitary Stem Cells and Hormone-Producing Cell Types
Tissue: Pituitary glands

Markers, PMID 30335147 (2):
- Fshb (follicle stimulating hormone beta)
- Lhb (luteinizing hormone beta)
